GO term: prospore membrane spindle pole body attachment site
Species: Candida dubliniensis CD36
Database: Gene Ontology annotations
Description: The region of the prospore membrane to which the spindle pole body (SPB) is anchored; the prospore membrane extends from the SPB attachment site to surround the spore nucleus.
Identifier: GO:0070057
Synonyms: forespore membrane SPB attachment site; forespore membrane spindle pole body attachment site; prospore membrane SPB attachment site
Parent terms: is a cellular anatomical structure; part of prospore membrane
Aspect: cellular component
Evidence codes: IEA electronic annotation

Genes annotated directly (1):
- SSO2 (syntaxin): located in, IEA
